# 5,6-BENZOFLAVONE

Organism: Homo sapiens
Source: DSigDB
Evidence: text mining of abstracts

Genes named with it (3):
- AHR (aryl hydrocarbon receptor): PMID 20060304, 20554057, 20004983, 21617870, 19969063, 20605646
- CYGB (cytoglobin): PMID 20400470, 22258563, 19497361, 20362646, 19718765, 21146967
- CYP2C8 (cytochrome P450 family 2 subfamily C member 8): PMID 22314503, 20400470, 20080079, 20080079, 19497361, 20448087
